Phenotype: adult insulin secreting cell of pars intercerebralis
Species: Drosophila melanogaster
Database: FlyBase phenotype annotations (phenotypic class, or the anatomical structure affected)
Description: Insulin-producing neurosecretory cell of the adult pars intercerebralis that innervates the corpus cardiacum and corpus allatum, and branches before exiting the brain. It extends thin branches laterally in the dorsal protocerebrum, shorter branches along the cell neurites in the dorsal part of the median bundle and has extensive arborizations in the tritocerebrum (Enell et al., 2010). A single axon extends ventrally, branching just before exiting the brain, emerging as two branches that follow the aorta and innervate the corpus cardiacum in the ring gland and the hypocerebral ganglion, near the cardiac valve of the midgut. One of the branches follows the stalk of the crop, while the other bifurcates, with each of these branches extending along each side of the midgut (Cao and Brown, 2001). There are approximately 7-9 of these cells from each hemisphere with their cell bodies clustering in the pars intercerebralis at late pupal stages (Cao and Brown, 2001, Broughton et al., 2005, Cao et al., 2014; McKim et al., 2024). These cells co-express Ilp2, Ilp3 and Ilp5 mRNA (Broughton et al., 2005).
Identifier: FBbt:00110107
Synonyms: adult insulin producing cell of brain; adult m-NSC DILP
Parent terms: is a insulin secreting cell of pars intercerebralis; is a adult neurosecretory cell of pars intercerebralis; is a adult gut-innervating neuron; is a adult peptidergic neuron; is a adult ring gland projection neuron

Genes whose perturbation gives this phenotype (1):
- Nrg (Neuroglian): Nrg<l10> PMID:34276554; Nrg<849> PMID:34276554; Nrg<892> PMID:34276554
